# chondroitin sulfate proteoglycan metabolic process (GO:0050654)

Organism: Danio rerio
Source: FishEnrichr library GO Biological Process GeneRIF
Set type: genes linked to the term through PubMed papers that mention both

Genes (13):
192346, adgrg6, b3gat3, dpt, dre-mir-143-1, ext2, extl3, hmmr, igf2bp1, nppa, nppb, uxs1, vwa2
